(5Z,2E)-CU-3
Homo sapiens, Probes & Drugs

Targets (21):
- AMPC: biochemical pActivity 4.1
- APEX1 (apurinic/apyrimidinic endodeoxyribonuclease 1): biochemical pActivity 5.45
- ATG4B (autophagy related 4B cysteine peptidase): biochemical pActivity 5.15
- BLM (BLM RecQ like helicase): biochemical pActivity 4.4
- DGKA (diacylglycerol kinase alpha): biochemical pActivity 6.22
- FBXO3 (F-box protein 3): biochemical pActivity 4.7
- FFP: biochemical pActivity 4.9
- GLA (galactosidase alpha): biochemical pActivity 4.4
- GLMU: biochemical pActivity 4.3
- KDM4E (lysine demethylase 4E): biochemical pActivity 4.8
- KMT2A (lysine methyltransferase 2A): biochemical pActivity 4.6
- M1AAP: biochemical pActivity 4.65
- MAPK1 (mitogen-activated protein kinase 1): biochemical pActivity 4.4
- MAPT (microtubule associated protein tau): biochemical pActivity 4.85
- MCL1 (MCL1 apoptosis regulator, BCL2 family member): biochemical pActivity 5.51
- MEN1 (menin 1): biochemical pActivity 4.6
- PLA2G1B (phospholipase A2 group IB): biochemical pActivity 4.89
- RECQL (RecQ like helicase): biochemical pActivity 5.45
- TDP1 (tyrosyl-DNA phosphodiesterase 1): biochemical pActivity 6.15
- TGR: biochemical pActivity 5.75
- USP2 (ubiquitin specific peptidase 2): biochemical pActivity 4.55
